Disease: alternating exotropia
Species: Rattus norvegicus
Database: Rat Genome Database disease ontology annotations
Identifier: DOID:1142
Parent terms: is a exotropia
Evidence codes: ISO sequence orthology

Genes annotated directly (3):
- Tusc3 (tumor suppressor candidate 3): ISO from ClinVar PMID:25741868
- Rnu4-2 (RNA, U4 small nuclear 2): ISO from ClinVar PMID:25741868
- Mtor (mechanistic target of rapamycin kinase): ISO from ClinVar PMID:25741868
